# glucan metabolic process

Organism: Aspergillus nidulans FGSC A4
Source: Gene Ontology annotations
Aspect: biological process
Evidence codes: RCA reviewed computational analysis

The chemical reactions and pathways involving glucans, polysaccharides consisting only of glucose residues.

Genes annotated directly (5):
- exgD: acts upstream of or within, RCA PMID:19585695
- exgO (exo-beta-1,3-glucanase Exg0): acts upstream of or within, RCA PMID:19585695
- ANIA_08480 (uncharacterized protein): acts upstream of or within, RCA PMID:19585695
- exgB: acts upstream of or within, RCA PMID:19585695
- ANIA_04825 (glycoside hydrolase family 55 protein): acts upstream of or within, RCA PMID:19585695

Further genes annotated to more specific terms (75):
afcA agdC agdD ags1 ags2 ANIA_00245 ANIA_01273 ANIA_01332 ANIA_02016 ANIA_02017 ANIA_02217 ANIA_02599 ANIA_03369 ANIA_03388 ANIA_03402 ANIA_03729 ANIA_03730 ANIA_03774 ANIA_03883 ANIA_04082 ANIA_05061 ANIA_05463 ANIA_05808 ANIA_05818 ANIA_07511
ANIA_08010 ANIA_08068 ANIA_08444 ANIA_08846 ANIA_08947 ANIA_08953 ANIA_10060 ANIA_10124 ANIA_10375 ANIA_10420 ANIA_10779 ANIA_11152 atg12 atg18 atg2 atg3 be1 bglA bglB bglC bglD bglE bglF bglG bglH
bglI bglJ bglK bglL bglM bglN bglO btgC btgE cbhA cbhB cbhC celB cwh41 eglA eglB eglD exg1 gel1 gel2 glpV hsv2 ugp1 xgcA xgeA

Identifier: GO:0044042
Synonyms: glucan metabolism
Parent terms: is a polysaccharide metabolic process
Child terms with annotated genes: glycogen metabolic process (13); starch metabolic process (6); glucan biosynthetic process (19); glucan catabolic process (50); xyloglucan metabolic process (5); alpha-glucan metabolic process (2); beta-glucan metabolic process (39)
